regulation of neuroinflammatory response
Canis lupus familiaris, Gene Ontology annotations

Any process that modulates the frequency, rate or extent of neuroinflammatory response.

Identifier: GO:0150077
Parent terms: is a regulation of inflammatory response
Regulates: regulates neuroinflammatory response
Child terms with annotated genes: positive regulation of neuroinflammatory response (7); negative regulation of neuroinflammatory response (8); regulation of microglial cell activation (6)
Aspect: biological process
Evidence codes: IEA electronic annotation

Genes annotated directly: involved in, IEA (5):
TNFRSF1B, DAGLA, A0A8I3S791, A0A8I3Q1J0, SPHK1

Further genes annotated to more specific terms (12):
- A0A8I3Q0E9
- TREM2 (triggering receptor expressed on myeloid cells 2)
- MMP8 (matrix metallopeptidase 8)
- SYT11 (synaptotagmin 11)
- TTC1 (tetratricopeptide repeat domain 1)
- MAPK1 (mitogen-activated protein kinase 1)
- TAFA3 (TAFA chemokine like family member 3)
- NR1D1 (nuclear receptor subfamily 1 group D member 1)
- CD200 (CD200 molecule)
- PLCG2 (phospholipase C gamma 2)
- NUPR1 (nuclear protein 1, transcriptional regulator)
- CST7 (cystatin F)
